Organism: Homo sapiens
Source: miEAA, miRPathDB GO Cellular component mature

microRNAs (1):
hsa-miR-193b-3p

microRNA set: Fanconi anaemia nuclear complex
